# Elevated urinary coproporphyrin level

Organism: Homo sapiens
Source: Human Phenotype Ontology gene annotations

The amount of a coproporphyrin in the urine, normalized for urine concentration, is above the upper limit of normal.

Genes with this phenotype in their diseases (2):
- CPOX (coproporphyrinogen oxidase): hereditary coproporphyria (OMIM:121300)
- HMBS (hydroxymethylbilane synthase): ENCEPHALOPATHY, PORPHYRIA-RELATED (OMIM:620704, 2/2)

Identifier: HP:6000536
Parent terms: is a Elevated urinary porphyrin level
